# organic acid transport

Organism: Rattus norvegicus
Source: Gene Ontology annotations
Aspect: biological process
Further genes annotated only to more specific terms: 320
Evidence codes: IEA electronic annotation; IMP mutant phenotype

The directed movement of organic acids, any acidic compound containing carbon in covalent linkage, into, out of or within a cell, or between cells, by means of some agent such as a transporter or pore.

Genes annotated directly (2):
- Fxyd1 (FXYD domain-containing ion transport regulator 1): involved in, IMP PMID:11336802
- Slc16a6 (solute carrier family 16, member 6): involved in, IEA

Identifier: GO:0015849
Parent terms: is a transport
Child terms with annotated genes: alkanesulfonate transmembrane transport (8); carboxylic acid transport (320)
